Organism: Homo sapiens
Source: ChEA3, GTEx co-expression library
Content: the 300 genes whose expression follows the factor's most closely across GTEx samples

Co-expressed genes (299):
GGA2, ATP13A1, BANK1, PARP15, FAM111A, CNR2, LINC00926, CLK2, IKBKB, CD19, NIBAN3, IRF3, OGT, TYK2, ANKZF1, TMC8, HLA-DOB, BMF, BLK, FCRL2, ANKRD49, HNRNPH1, GGA3, RABEP2, ARHGEF1,
NLRC3, UBA7, CTC1, ZNF335, FCMR, RNF44, RBM39, PSD4, ZNF266, CD79B, GVINP1, AKAP17A, DDX39B, NUP210, ATF6B, RPL32P3, CHKB, POLM, GRK2, PTPN18, RAD51-AS1, LINC01781, IRF8, SF3B1, NSUN5P1,
ZNF107, FCRL1, VPREB3, TNFRSF13C, FGD2, TOP3B, ACIN1, XRCC3, NEK8, PSMA3-AS1, MS4A1, PRPF38B, MAP4K1, SP140, RGL2, CD1C, CD79A, TUBGCP6, MTERF4, FAAP100, CCR6, TMEM147-AS1, CLUHP3, NFATC2IP, ZNF182,
NAPSB, MHENCR, HLA-DMB, CD27, POU2F2, RAD9A, BTN2A2, RHOT2, DDX56, TNFRSF14, SRRM2, BTN3A1, NLRC5, METTL3, PAN3, SYK, KLHL14, ZNF600, MDM4, LIG1, LINC01089, CIITA, RNF213, CD52, GSAP,
PNN, PTPRCAP, SPG11, ZC3H12D, LINC01215, ZNF439, CARD11, WDR33, ZNF207, CEPT1, IL16, CD37, CXXC1, CR2, ZNF789, ZNF384, OFD1, DIDO1, HLA-F, KDM4B, P2RX5, RHOH, CD22, PBX2, ARHGAP4,
TAPBP, ADPGK, ZNF862, DDX17, NADSYN1, MUTYH, TEPSIN, ILF3, TAF1C, ZNF506, ATP2A3, APOBEC3D, ARID1A, RASAL3, PCED1A, GHDC, TMEM156, BTN3A2, DENND2D, RBM5, CERKL, KLHL6, LINC00426, ZNF276, FCRL5,
ZNF767P, FAM193B, SMARCD1, PTPN6, CYTH1, FNBP4, TMC6, INPP5D, PRAMENP, HCP5, SRCAP, PARP8, CPLX3, PARVG, TRAF3IP3, SLAMF6, PPIL2, ZNF783, RHEB, WDFY4, ITFG2, MAP4K2, GRAP, PARP10, RCAN3,
DOCK8, USP48, GOLGA8A, SLC35H1, TTC24, ARHGEF18, LINC02422, INTS6L, PHF12, SNRNP70, CSK, CD180, LINC01480, UNC93B1, VPS16, TAFAZZIN, NDOR1, CASP2, ANKHD1, MEN1, FCRL3, TMEM243, TLR10, TMEM259, UNK,
UBTF, SF1, MED23, CCDC88B, SLC75A1, SIT1, STAP1, ZNF211, FCRLA, ATM, ZNF700, DENND1C, CCNL2, ZNF90, STAT6, CD74, SFI1, METTL17, MRNIP, LENG8, ATG16L2, TAF13, TIAL1, PRPF3, PPWD1,
HLA-DOA, PCNX3, BTK, E4F1, CNOT3, NXF1, CPNE1, GTF3C2, ZBED5, ZMYM6, NDST2, YJU2B, ERCC5, NKTR, CUL9, UHRF2, BTN3A3, RBM6, CDK5RAP3, PCGF3, CRTC2, ZNF75D, LINC00996, GLCCI1, PRR14,
USF1, U2AF2, PLCG2, SASH3, SAILR, ZNF316, CDK13, TBC1D10C, EMC7, IL10RA, SEC24C, PGBD2, ZNF816, TELO2, AFG3L1P, CLEC2D, C10orf95-AS1, DOCK2, CD72, ZC3H11A, IKZF1, GSDMD, HSH2D, LTB, MAN2B1,
SEPTIN9, DEF6, AIM2, ACAP1, CD84, POLD1, STRAP, PMS2P3, OSBPL3, AP1G2, PLXNB2, FCHSD1, SRSF5, WDR11, DENND4B, HDAC1, ARAP1, HAUS5, SRSF2, NUMA1, RBCK1, ADAR, SP140L, TIA1

Transcription factor: ZNF589 (zinc finger protein 589)
